Organism: Rattus norvegicus
Source: Rat Genome Database disease ontology annotations
Evidence codes: ISO sequence orthology; ISS sequence or structural similarity

Genes annotated directly (4):
- Bptf (bromodomain PHD finger transcription factor): ISO from OMIM; ISO from ClinVar PMID:25741868; ISS from MouseDO
- Cacna1c (calcium voltage-gated channel subunit alpha1 C): ISO from ClinVar PMID:25741868
- Scaf4 (SR-related CTD-associated factor 4): ISO from ClinVar PMID:25741868
- Setd1a (SET domain containing 1A, histone lysine methyltransferase): ISO from ClinVar PMID:25741868

Disease: neurodevelopmental disorder with dysmorphic facies and distal limb anomalies
An autosomal dominant intellectual developmental disorder characterized by developmental delay, intellectual disability, speech delay, postnatal microcephaly, and dysmorphic features that has material basis in heterozygous mutation in the BPTF gene on chromosome 17q24.2.
Identifier: DOID:0070514
Synonyms: NEDDFL
Parent terms: is a autosomal dominant intellectual developmental disorder
